Relations of Homo sapiens ZNF770 in curated interaction databases, through Pathway Commons

ZNF770 interacts with ABT1 (BioGRID) [PMID 33961781]; ADARB1 (BioGRID) [PMID 33961781]; APOBEC3C (BioGRID) [PMID 33961781]; APP (BioGRID) [PMID 33961781]; CACNG5 (IntAct/BioGRID) [PMID 28514442, 33961781]; CCDC137 (BioGRID) [PMID 33961781]; CCDC140 (BioGRID) [PMID 33961781]; CFTR (IntAct) [PMID 35156780]; CUL9 (BioGRID) [PMID 33961781]; DGCR8 (BioGRID) [PMID 33961781]; E4F1 (IntAct/BioGRID) [PMID 28514442, 33961781]; ELAVL1 (BioGRID) [PMID 19322201]; FGF17 (BioGRID) [PMID 33961781]; FGFBP1 (BioGRID) [PMID 33961781]; GGH (IntAct/BioGRID) [PMID 30021884]; GLI4 (BioGRID) [PMID 33961781]; H1-4 (BioGRID) [PMID 33961781]; H3-3A (BioGRID) [PMID 36089195]; H3-3B (BioGRID) [PMID 36089195]; ILF3 (BioGRID) [PMID 33961781]; KLF16 (IntAct/BioGRID) [PMID 35140242]; KRR1 (BioGRID) [PMID 33961781]; LIN28A (BioGRID) [PMID 33961781]; LLPH (BioGRID) [PMID 33961781]; LYAR (BioGRID) [PMID 33961781].
ZNF770 interacts with MACROH2A2 (IntAct/BioGRID) [PMID 28514442, 33961781]; MAGEB2 (BioGRID) [PMID 33961781]; MCC (BioGRID) [PMID 33961781]; MPHOSPH8 (IntAct/BioGRID) [PMID 26496610]; MRPS17 (BioGRID) [PMID 33961781]; MRPS18B (BioGRID) [PMID 33961781]; MRPS25 (BioGRID) [PMID 33961781]; MRPS34 (IntAct/BioGRID) [PMID 28514442, 33961781]; MYBBP1A (BioGRID) [PMID 33961781]; NEIL1 (BioGRID) [PMID 33961781]; NIFK (IntAct/BioGRID) [PMID 26186194, 28514442, 33961781]; NOL12 (BioGRID) [PMID 26186194, 33961781]; NOP2 (BioGRID) [PMID 33961781]; NPM1 (BioGRID) [PMID 33961781]; PNMA8A (BioGRID) [PMID 33961781]; PPAN (IntAct/BioGRID) [PMID 28514442, 33961781]; PRKRA (BioGRID) [PMID 33961781]; PRR3 (BioGRID) [PMID 33961781]; RARA (BioGRID) [PMID 33961781]; RBM19 (BioGRID) [PMID 33961781]; RBM4B (BioGRID) [PMID 33961781]; RNF113A (BioGRID) [PMID 35819319]; RPL10A (BioGRID) [PMID 33961781]; RPL11 (BioGRID) [PMID 33961781]; RPL13 (BioGRID) [PMID 33961781].
ZNF770 interacts with RPL13A (BioGRID) [PMID 33961781]; RPL14 (BioGRID) [PMID 26186194, 33961781]; RPL17 (BioGRID) [PMID 33961781]; RPL18 (BioGRID) [PMID 33961781]; RPL18A (BioGRID) [PMID 33961781]; RPL19 (BioGRID) [PMID 33961781]; RPL23A (BioGRID) [PMID 33961781]; RPL27A (BioGRID) [PMID 33961781]; RPL28 (BioGRID) [PMID 33961781]; RPL3 (BioGRID) [PMID 33961781]; RPL30 (BioGRID) [PMID 33961781]; RPL31 (BioGRID) [PMID 33961781]; RPL35 (BioGRID) [PMID 33961781]; RPL36 (BioGRID) [PMID 33961781]; RPL37A (BioGRID) [PMID 33961781]; RPL4 (BioGRID) [PMID 33961781]; RPL7 (BioGRID) [PMID 33961781]; RPL7A (BioGRID) [PMID 33961781]; RPL8 (BioGRID) [PMID 26186194, 33961781]; RPLP0 (BioGRID) [PMID 33961781]; RPS10 (BioGRID) [PMID 33961781]; RPS2 (BioGRID) [PMID 33961781]; RPS3A (BioGRID) [PMID 33961781]; RPS6 (BioGRID) [PMID 33961781]; RPS9 (BioGRID) [PMID 33961781].
ZNF770 interacts with RPSA2 (BioGRID) [PMID 33961781]; SRSF5 (BioGRID) [PMID 33961781]; SURF6 (BioGRID) [PMID 33961781]; TEX28 (BioGRID) [PMID 33961781]; TEX28P1 (BioGRID) [PMID 33961781]; TEX28P2 (BioGRID) [PMID 33961781]; TNFRSF1A (BioGRID) [PMID 33961781]; TNFRSF1B (BioGRID) [PMID 33961781]; UBE2O (BioGRID) [PMID 34921745]; USP20 (IntAct/BioGRID) [PMID 19615732]; WDR46 (BioGRID) [PMID 28514442, 33961781]; ZBTB47 (BioGRID) [PMID 33961781]; ZC3H10 (BioGRID) [PMID 33961781]; ZMYM2 (BioGRID) [PMID 32891193]; ZNF2 (IntAct/BioGRID) [PMID 28514442, 33961781]; ZNF324B (BioGRID) [PMID 33961781]; ZNF346 (BioGRID) [PMID 33961781]; ZNF467 (BioGRID) [PMID 33961781]; ZNF48 (BioGRID) [PMID 33961781]; ZNF490 (BioGRID) [PMID 33961781]; ZNF668 (BioGRID) [PMID 33961781].